Organism: Mus musculus
Source: miEAA, NPInter mature

microRNAs (8):
mmu-miR-361-5p, mmu-miR-488-3p, mmu-miR-144-3p, mmu-miR-128-3p, mmu-miR-497a-5p, mmu-miR-590-5p, mmu-miR-151-3p, mmu-miR-6539

microRNA set: Gm7426
